CERK (Homo sapiens): relations recorded in curated interaction databases

CERK interacts with ALAS1 (IntAct/BioGRID) [PMID 25416956]; ALDH18A1 (IntAct/BioGRID) [PMID 26496610]; ALPK2 (BioGRID) [PMID 33961781]; APOL2 (IntAct/BioGRID) [PMID 26496610]; APP (BioGRID) [PMID 21832049]; ATXN7L1 (BioGRID) [PMID 33961781]; BAG6 (IntAct/BioGRID) [PMID 26496610]; BEND3 (BioGRID) [PMID 33961781]; BUB1B (IntAct/BioGRID) [PMID 26496610]; C22orf42 (BioGRID) [PMID 33961781]; CCDC174 (IntAct/BioGRID) [PMID 26496610]; CCNDBP1 (IntAct/BioGRID) [PMID 26186194, 28514442, 33961781]; CD83 (IntAct/BioGRID) [PMID 28514442, 33961781]; CELF1 (IntAct/BioGRID) [PMID 26496610]; CRYBA1 (IntAct/BioGRID) [PMID 32296183]; CX3CL1 (BioGRID) [PMID 33961781]; CYSRT1 (IntAct/BioGRID) [PMID 32296183]; DDX23 (IntAct/BioGRID) [PMID 26496610]; DGCR2 (BioGRID) [PMID 33961781]; EIF4ENIF1 (IntAct/BioGRID) [PMID 26496610]; FAXC (BioGRID) [PMID 33961781]; FST (BioGRID) [PMID 33961781]; GEMIN2 (IntAct/BioGRID) [PMID 26496610]; GMNN (IntAct/BioGRID) [PMID 28514442, 33961781]; GPIHBP1 (BioGRID) [PMID 33961781].
CERK interacts with GPR156 (BioGRID) [PMID 33961781]; HAVCR2 (IntAct/BioGRID) [PMID 28514442, 33961781]; HEPACAM2 (IntAct/BioGRID) [PMID 26186194, 28514442, 33961781]; HLTF (IntAct/BioGRID) [PMID 26496610]; IK (IntAct/BioGRID) [PMID 26496610]; IL20RA (IntAct/BioGRID) [PMID 28514442, 33961781]; ILKAP (IntAct/BioGRID) [PMID 26496610]; KCNE3 (BioGRID) [PMID 33961781]; KCTD17 (IntAct/BioGRID) [PMID 26186194, 28514442, 33961781]; KRT34 (IntAct/BioGRID) [PMID 32296183]; KRTAP1-1 (IntAct/BioGRID) [PMID 32296183]; KRTAP10-3 (BioGRID) [PMID 25416956]; KRTAP11-1 (IntAct/BioGRID) [PMID 32296183]; KRTAP19-1 (IntAct/BioGRID) [PMID 32296183]; KRTAP19-6 (IntAct/BioGRID) [PMID 32296183]; KRTAP3-1 (IntAct/BioGRID) [PMID 32296183]; KRTAP3-2 (IntAct/BioGRID) [PMID 32296183]; KRTAP6-2 (IntAct/BioGRID) [PMID 32296183]; KRTAP9-2 (IntAct/BioGRID) [PMID 32296183]; MCC (BioGRID) [PMID 33961781]; MRAP2 (IntAct/BioGRID) [PMID 28514442, 33961781]; MTUS2 (IntAct/BioGRID) [PMID 25416956]; NBPF19 (BioGRID) [PMID 32296183]; NCBP1 (IntAct/BioGRID) [PMID 26496610]; NHLRC4 (IntAct/BioGRID) [PMID 32296183].
CERK interacts with NOP16 (IntAct/BioGRID) [PMID 30021884]; NOTCH2NLA (IntAct/BioGRID) [PMID 25416956, 32296183]; NOTCH2NLC (IntAct) [PMID 32296183]; NR3C1 (IntAct/BioGRID) [PMID 26496610]; NTRK1 (BioGRID) [PMID 25921289]; OIP5 (IntAct/BioGRID) [PMID 32296183]; PDCD2 (BioGRID) [PMID 33961781]; PLEKHF2 (IntAct/BioGRID) [PMID 32296183]; PRMT1 (IntAct/BioGRID) [PMID 26496610]; PRPF4 (IntAct/BioGRID) [PMID 26496610]; PRRC2B (IntAct/BioGRID) [PMID 26496610]; PTGES3 (BioGRID) [PMID 33961781]; RAD18 (IntAct/BioGRID) [PMID 26496610]; RBM26 (IntAct/BioGRID) [PMID 26496610]; RHOB (BioGRID) [PMID 31871319]; RHOJ (BioGRID) [PMID 31871319]; RHOU (BioGRID) [PMID 31871319]; RNF149 (BioGRID) [PMID 33961781]; RPRM (BioGRID) [PMID 33961781]; RPS14 (IntAct/BioGRID) [PMID 30021884]; SLC31A1 (BioGRID) [PMID 33961781]; SPG7 (IntAct/BioGRID) [PMID 26496610]; TAF13 (IntAct/BioGRID) [PMID 26496610]; TBC1D22A (IntAct/BioGRID) [PMID 26496610]; TNFRSF10D (BioGRID) [PMID 33961781].
CERK interacts with TNFRSF9 (IntAct/BioGRID) [PMID 26186194, 28514442, 33961781]; TPCN2 (IntAct/BioGRID) [PMID 28514442, 33961781]; TRIM25 (BioGRID) [PMID 29117863]; TRIM42 (IntAct/BioGRID) [PMID 32296183]; TRIM66 (BioGRID) [PMID 31753913]; TTYH1 (BioGRID) [PMID 33961781]; U2AF2 (IntAct/BioGRID) [PMID 26496610]; UBL4A (IntAct/BioGRID) [PMID 26496610]; UGT1A7 (BioGRID) [PMID 33961781]; USP1 (IntAct/BioGRID) [PMID 26496610]; UTP4 (IntAct/BioGRID) [PMID 26496610]; VWCE (IntAct/BioGRID) [PMID 28514442, 33961781]; WDR43 (IntAct/BioGRID) [PMID 26496610]; WDR46 (IntAct/BioGRID) [PMID 26496610].